fructose 6-phosphate metabolic process
Caenorhabditis elegans, Gene Ontology annotations

The chemical reactions and pathways involving fructose 6-phosphate, also known as F6P. The D-enantiomer is an important intermediate in glycolysis, gluconeogenesis, and fructose metabolism.

Identifier: GO:0006002
Synonyms: fructose 6-phosphate metabolism
Parent terms: is a organophosphate metabolic process; is a carbohydrate derivative metabolic process
Aspect: biological process
Evidence codes: IBA biological aspect of ancestor; IEA electronic annotation

Genes annotated directly (2):
- pfk-1.1 (ATP-dependent 6-phosphofructokinase 1): involved in, IEA; IBA
- pfk-1.2 (ATP-dependent 6-phosphofructokinase 2): involved in, IEA; IBA
